GBE1 (Homo sapiens): relations recorded in MSigDB transcription factor motif sets

GBE1 has its expression controlled by HIF1A; HNF4A; LEF1; NR3C1.